Gene set: PMC9582489-crt-2021-963 S2-Table.pdf-4-FOXO3 FOXO3
Species: Homo sapiens
Database: Enrichr library Rummagene transcription factors
Study: PMC9582489
Set type: gene sets mined from supplementary tables of open-access papers
Resource: https://rummagene.com/

Genes (54):
- GATA4 (GATA binding protein 4)
- GNA11 (G protein subunit alpha 11)
- IFNA4 (interferon alpha 4)
- IKZF1 (IKAROS family zinc finger 1)
- IKBKE (inhibitor of nuclear factor kappa B kinase subunit epsilon)
- HRAS (HRas proto-oncogene, GTPase)
- GRIN2A (glutamate ionotropic receptor NMDA type subunit 2A)
- IFNA7 (interferon alpha 7)
- GATA2 (GATA binding protein 2)
- HSPB1 (heat shock protein family B (small) member 1)
- HDAC2 (histone deacetylase 2)
- IFNA17 (interferon alpha 17)
- IFNA2 (interferon alpha 2)
- IFNG (interferon gamma)
- IL13 (interleukin 13)
- GSTT1 (glutathione S-transferase theta 1)
- IFNA16 (interferon alpha 16)
- HGF (hepatocyte growth factor)
- GNAS (GNAS complex locus)
- GRM8 (glutamate metabotropic receptor 8)
- GATA3 (GATA binding protein 3)
- GNAQ (G protein subunit alpha q)
- HMOX1 (heme oxygenase 1)
- GSTM5 (glutathione S-transferase mu 5)
- IL1A (interleukin 1 alpha)
- IFNA8 (interferon alpha 8)
- IFNA13 (interferon alpha 13)
- GATA6 (GATA binding protein 6)
- GATA1 (GATA binding protein 1)
- IFNA21 (interferon alpha 21)
- GSTP1 (glutathione S-transferase pi 1)
- FRG1 (FSHD region gene 1)
- IFNA14 (interferon alpha 14)
- IDH2 (isocitrate dehydrogenase (NADP(+)) 2)
- GRM3 (glutamate metabotropic receptor 3)
- FOXP1 (forkhead box P1)
- IFNA1 (interferon alpha 1)
- HNF1A (HNF1 homeobox A)
- GSTM4 (glutathione S-transferase mu 4)
- IFNA6 (interferon alpha 6)
- IDH1 (isocitrate dehydrogenase (NADP(+)) 1)
- IFNGR2 (interferon gamma receptor 2)
- IFNA10 (interferon alpha 10)
- IFNE (interferon epsilon)
- HNF1B (HNF1 homeobox B)
- IL7R (interleukin 7 receptor)
- IGF1R (insulin like growth factor 1 receptor)
- GSTM1 (glutathione S-transferase mu 1)
- HDAC1 (histone deacetylase 1)
- IGF2 (insulin like growth factor 2)
- IFNA5 (interferon alpha 5)
- IFNGR1 (interferon gamma receptor 1)
- HDAC9 (histone deacetylase 9)
- IFNB1 (interferon beta 1)
